Phenotype: increased siderocyte number
Species: Mus musculus
Database: Mouse Genome Informatics, Mammalian Phenotype annotations of single-gene genotypes
Description: the presence of abnormal red blood cells that have iron granule deposits that are not part of the hemoglobin
Identifier: MP:0010696
Parent terms: is a abnormal erythrocyte morphology

Genes whose perturbation gives this phenotype (1):
- f: f/f
